Organism: Caenorhabditis elegans
Source: Alliance of Genome Resources disease annotations
Evidence codes: IEA electronic annotation

Associated genes (1):
- Y62E10A.6 (NADPH:adrenodoxin oxidoreductase, mitochondrial): implicated via orthology, IEA based on FDXR (Hsa)

Disease: multiple mitochondrial dysfunctions syndrome 9B
A multiple mitochondrial dysfunctions syndrome characterized by optic atrophy and/or auditory neuropathy variably associated with developmental delay or regression, global hypotonia, pyramidal and cerebellar signs, and seizures that has material basis in homozygous or compound heterozygous mutation in the FDXR gene on chromosome 17q25.
Identifier: DOID:0070736
Synonyms: FDXR-RELATED OPTIC ATROPHY MITOCHONDRIAL DYSFUNCTION SYNDROME; MMDS9B
Parent terms: is a autosomal recessive disease; is a multiple mitochondrial dysfunctions syndrome
